# apical protein localization

Organism: Macaca mulatta
Source: Gene Ontology annotations
Aspect: biological process
Evidence codes: IBA biological aspect of ancestor; IEA electronic annotation

Any process in which a protein is transported to, or maintained in, apical regions of the cell.

Genes annotated directly (4):
- ACTB (actin beta): involved in, IEA
- ATP8B1 (ATPase phospholipid transporting 8B1): involved in, IEA
- INSC (INSC spindle orientation adaptor protein): involved in, IBA
- JAM3 (junctional adhesion molecule 3): involved in, IEA

Identifier: GO:0045176
Synonyms: apical protein localisation; establishment and maintenance of apical protein localization; establishment and maintenance of protein localization in apical part of cell
Parent terms: is a intracellular protein localization
